microRNA set: inosine transport (GO:0035340)
Species: Homo sapiens
Database: miEAA, GO Annotations indirect mature

microRNAs (17):
hsa-miR-106a-3p, hsa-miR-122-3p, hsa-miR-1281, hsa-miR-1976, hsa-miR-208a-5p, hsa-miR-208b-5p, hsa-miR-3121-5p, hsa-miR-4279, hsa-miR-4485-5p, hsa-miR-450b-5p, hsa-miR-4705, hsa-miR-4719, hsa-miR-4722-3p, hsa-miR-6727-3p, hsa-miR-6747-3p, hsa-miR-6778-3p, hsa-miR-6782-3p
